Transcription factor: Tcf12 (transcription factor 12) (part 7 of 8)
Species: Mus musculus
Database: UniBind robust binding sites
Method: ChIP-seq peaks with a well-placed motif match, within 1000 bases of a transcription start site; from most of the collection's experiments

Genes with a site, most supported first, continued:
Gli2, Gm8321, Gm29454, ENSMUSG00000101275, En1, ENSMUSG00000101386, Gm37772, Gm25384, Gm29597, ENSMUSG00000100257, ENSMUSG00000086706, Ctse, Pm20d1, Rab29, ENSMUSG00000088779, Gm37120, Cdk18, Gm29629, ENSMUSG00000101549, Nuak2, Cntn2, Gm22609, Gm28040, Golt1a, Kiss1,
Snrpe, Gm28441, Gm38140, Gm26783, Ppp1r12b, ENSMUSG00000097988, Tnni1, Igfn1, Mroh3, ENSMUSG00000103594, Gm37799, ENSMUSG00000104509, ENSMUSG00000104360, Rnu7-ps3, ENSMUSG00000102277, Gm28556, Gm43544, Crb1, 4933436E23Rik, Kcnt2, Rgs13, ENSMUSG00000100690, ENSMUSG00000096851, ENSMUSG00000102095, ENSMUSG00000103238,
1700025G04Rik, ENSMUSG00000080950, Nmnat2, Gm29529, Rgs16, Gm28286, Zfp648, Gm29282, Ier5, Stx6, Acbd6, Lhx4, ENSMUSG00000102837, ENSMUSG00000102372, Nphs2, ENSMUSG00000101523, ENSMUSG00000103325, Gm38256, Gm23528, Gm37873, Gm38060, Ankrd45, Suco, Mir199a-2, Dnm3os,
ENSMUSG00000066752, Vamp4, Fmo1, Fmo2, Gorab, Ntmt2, Sele, Gm16587, Gm32391, Dpt, Xcl1, 1700029M03Rik, ENSMUSG00000105249, Gm36972, Ildr2, ENSMUSG00000091393, ENSMUSG00000103400, ENSMUSG00000102548, Gm37232, Tmco1, Lrrc52, Gm38381, ENSMUSG00000103463, Ccdc190, Fcrla,
Gm10522, Fcgr2b, Fcgr4, Mpz, Sdhc, Nr1i3, Dedd, F11r, Itln1, Ly9, Slamf7, Cd48, ENSMUSG00000103083, Slamf1, Slamf6, Ncstn, Copa, Casq1, Slamf9, ENSMUSG00000088813, Apcs, Or10j5, Ifi207, Or6k8, Gm38081,
Gm38104, Gm15423, Gm37706, Gm37306, Catspere1, Catspere2, Cox20, ENSMUSG00000086350, ENSMUSG00000099303, Gm24405, Tfb2m, Cnst, Gm37390, Gm37768, Gm37431, ENSMUSG00000103178, ENSMUSG00000081214, ENSMUSG00000103722, Gm37258, Gm37177, 1700047M11Rik, Gm37069, Gm37218, Ccdc185, ENSMUSG00000094807,
Gm23349, Hlx, C130074G19Rik, Gm38251, Mark1, Gm34882, 5033404E19Rik, Gm38093, Gm9722, Gm3809, 9330162B11Rik, ENSMUSG00000103669, Gm30725, ENSMUSG00000103964, Gm37168, Gm2272, Rd3, Traf5, Gm26879, ENSMUSG00000100872, Gm15872, Gm37650, Camk1g, Gm37783, Gm38036,
Cd34, ENSMUSG00000111165, B230208H11Rik, Gm47691, Plagl1, ENSMUSG00000098635, ENSMUSG00000096790, Vta1, Gm40604, Gm47736, ENSMUSG00000096977, Hebp2, Gm33056, Il22ra2, 9230106D20Rik, ENSMUSG00000111227, Gm26577, Gm48386, ENSMUSG00000097012, Mir7663, Tcf21, Gm47843, Ccn2, ENSMUSG00000087400, Gm47830,
Gm47930, ENSMUSG00000112797, Gm36962, ENSMUSG00000112610, Themis, Mtcl3, ENSMUSG00000056316, Gm48093, ENSMUSG00000112521, Trappc3l, Calhm5, Dse, Gm31378, Traf3ip2, Gm47598, Slc22a16, ENSMUSG00000087891, Nr2e1, Gm48671, ENSMUSG00000111377, 4933404K13Rik, Gm48065, Gm47389, Gm47379, ENSMUSG00000112766,
ENSMUSG00000112843, Fam162b, ENSMUSG00000092914, Gm47608, Zfa-ps, ENSMUSG00000112376, Gm17823, Msl3l2, Duxf4, Gcc2, Sh3rf3, Gm53043, Gm17148, ENSMUSG00000094824, Mir6906, Gm17455, Unc5b, Gm48074, Pald1, Nodal, Gm47594, Gm5424, Mir7662, Srgn, Mir7215,
Tet1, Gm16143, Pbld1, Mypn, Herc4, Gm7530, Gm49454, Gm47531, Tmem26, ENSMUSG00000112729, Mrln, Gm33979, Gm48021, ENSMUSG00000112870, Gm48023, Upb1, Gm48158, Lrrc75b, Gm5134, Gm16220, Gm16240, Dip2a, Col6a1, Gm35721, Pofut2,
Gm10941, Itgb2, Krtap12-20, Gm48178, Krtap10-26, Krtap10-23, Krtap10-27, Krtap10-4, Lrrc3, Dnmt3l, Pwp2, ENSMUSG00000112433, Gm56820, ENSMUSG00000084496, ENSMUSG00000112623, ENSMUSG00000099247, Hacl2, Or7a41, Plpp2, Gm17134, Cfd, Wdr18, Grin3b, Midn, Gm15122,
Gm15124, Gm15123, Gm47793, Onecut3, Btbd2, Amh, Jsrp1, ENSMUSG00000083808, Creb3l3, Zfr2, Mir3057, Pip5k1c, ENSMUSG00000090230, Gipc3, Dohh, BC024063, Gm4924, Gm47561, Gm4799, ENSMUSG00000088270, Gm47170, Nopchap1, Aldh1l2, Gm37908, Gm34184,
4930463O16Rik, Platr7, Rfx4, ENSMUSG00000112326, Gm15990, 4930555G07Rik, Pmch, ENSMUSG00000112428, ENSMUSG00000111919, Gm48144, Scyl2, 1500026H17Rik, Gm5780, Gm47084, Gm47091, Lta4h, Hal, Gm48126, Gm18391, Gm4792, Cep83, Cep83os, Gm47599, ENSMUSG00000112439, ENSMUSG00000112289,
Gm47708, Gm47719, Gm47718, ENSMUSG00000112316, ENSMUSG00000094523, Gm48505, 4930556N09Rik, Mir3966, Gm34297, ENSMUSG00000112647, Poc1b, Galnt4, Gm48768, ENSMUSG00000090665, Gm48085, ENSMUSG00000096586, Rlig1, Rassf9, Lrriq1, Myf6, Pawr, Csrp2, Zdhhc17, Gm48851, ENSMUSG00000112246,
Gm28592, 4933440J02Rik, Glipr1l1, Kcnc2, Thap2, Taf7l2, Ptprb, 1700030O20Rik, 4930579P08Rik, Best3, ENSMUSG00000112796, Gm32141, Gm32235, Kifc5c-ps, Nup107, 4933411E08Rik, Grip1os1, Gm47009, Gm48115, 1700006J14Rik, Hmga2, ENSMUSG00000088924, Gm38289, ENSMUSG00000086522, Gm48591,
ENSMUSG00000111926, 1700021G15Rik, Cyp27b1, Tspan31, A730063M14Rik, ENSMUSG00000098057, Inhbe, Inhbc, Gm23819, Stac3, Coxfa4l2, Gm48815, Myo1a, ENSMUSG00000112909, Gls2, Apof, Gm26347, Rps26, ENSMUSG00000118400, Gm25494, Or6c216, Tespa1, ENSMUSG00000040540, Pik3ip1, Gm12592,
Pla2g3, Gm24013, 4921536K21Rik, Dusp18, Castor1, Gm11959, Gm25142, Aebp1, Ddx56, ENSMUSG00000079988, Gm24000, ENSMUSG00000084231, Ccdc201, ENSMUSG00000101841, Ddc, ENSMUSG00000086584, Gm12006, ENSMUSG00000084347, Egfr, Gm12022, ENSMUSG00000086911, Gm22807, ENSMUSG00000082157, Otx1, Gm12051,
Gm12053, Gm24917, Gm12062, Gm12066, Gm10466, Gm12713, Cfap36, Gm12094, Eml6, Gm38061, Cpeb4, Mpg, Tlx3, Gm12116, Insyn2b, ENSMUSG00000064577, Gm12124, Fbll1, ENSMUSG00000081571, Ccng1, Gm12148, Pttg1, ENSMUSG00000045877, Adra1b, Il12b,
ENSMUSG00000092889, Itk, Rpl9-ps2, Gm24422, Trim41, Gm16170, Or2t26, ENSMUSG00000092894, Rasgef1c, Ltc4s, Zfp354c, Zfp454, ENSMUSG00000080918, Mir3061, 9530068E07Rik, Gm11186, Hspa4, Il4, Il13, ENSMUSG00000082271, Slc22a21, P4ha2, Gm12223, Il3, Gm12224,
Lyrm7os, Mfap3, Fam114a2, ENSMUSG00000065806, ENSMUSG00000084223, ENSMUSG00000089280, Gm12249, Faxdc2, Gm12250, Sh3bp5l, Or2t43, Lypd8l, Or2w3b, Or2t45, Cfap144, Or5af2, Trim17, H2ac25, H2bc26, Zkscan17, 4933439C10Rik, Or2b11, Srebf1, ENSMUSG00000098349, Tnfrsf13b,
Slc47a1, Gm45605, Prpsap2, Ulk2, ENSMUSG00000085762, Gm27194, Cdrt4os1, ENSMUSG00000085532, ENSMUSG00000085113, 9630013K17Rik, Cox10, ENSMUSG00000087497, Gm12290, Hs3st3a1, Elac2, Gm12298, Myh3, 2310065F04Rik, Myh2, Myh1, ENSMUSG00000085479, ENSMUSG00000084567, ENSMUSG00000087058, Gm12303, Ccdc42,
Ccdc42os, Rpl26, Arhgef15, Rangrf, Aurkb, Kcnab3os, Gm22442, Tmem88, Efnb3, Sat2, Tmem95, Gabarap, Dvl2, Acadvl, 4930544D05Rik, Chrne, Scimp, Nlrp1b, ENSMUSG00000085230, Gm23226, Aipl1, Med31, 4930563E22Rik, Ggt6, Ankfy1,
P2rx1, Mir6926, Gm28180, Rtn4rl1, ENSMUSG00000106179, Serpinf1, Gm12336, Doc2b, Glod4, Mrm3, Bhlha9, Trarg1, ENSMUSG00000087398, Gm10392, Nek8, D11Bhm181e, ENSMUSG00000055072, ENSMUSG00000070354, Evi2a, Rab11fip4os2, Mir193a, Tefm, Adap2os, ENSMUSG00000082027, 5530401A14Rik,
ENSMUSG00000065201, Cct6b, Zfp830, Lig3, Gm11423, Unc45b, ENSMUSG00000111857, Slfn10, Gm48434, Ap2b1, Gas2l2, Ccl9, Wfdc21, Ca4, Mir5110, ENSMUSG00000089508, Ints2, Gm26439, Mir21a, ENSMUSG00000096205, ENSMUSG00000098925, ENSMUSG00000105115, Rnf43, Tspoap1, Dynll2,
2210409E12Rik, ENSMUSG00000085798, Ankfn1, Luc7l3, Mycbpap, Acsf2, Tac4, Kat7, Gm11520, Phb1, Snf8, Gm11535, Hoxb13, Gm11539, Mir196a-1, Hoxb7, Hoxb5, Mir10a, Hoxb2, Hoxb1, Gm11611, 2410003L11Rik, Mllt6, Pip4k2b, Mir8102,
Spmap1, Snora21, Rpl23, ENSMUSG00000093013, Stac2, Cdk12, Neurod2, Pnmt, Pgap3, ENSMUSG00000089223, Gm25106, Gm22059, Med24, Tns4, Krt28, Krt20, Krtap1-3, ENSMUSG00000082344, Gm52962, Gm14186, Krtap31-3, Gm11561, Krtap16-1, Krt14, Krt16,
Gm12348, Fkbp10, Gm53036, Cavin1, Mlx, Aarsd1, Rdm1, ENSMUSG00000065767, ENSMUSG00000064702, ENSMUSG00000065251, ENSMUSG00000065944, Sost, Asb16, Tmub2, Slc4a1, ENSMUSG00000082487, Gm11627, Gm11636, Fam187a, Mir6931, Arhgap27os3, ENSMUSG00000110636, Cdc27, ENSMUSG00000086222, ENSMUSG00000081965,
Marchf10, Ace3, Kcnh6, ENSMUSG00000088702, Gh, Cd79b, Pecam1, Milr1, Gm11656, ENSMUSG00000082544, ENSMUSG00000099630, Abca9, Map2k6, Kcnj16, ENSMUSG00000081088, Slc39a11, Gm11736, Cd300e, Otop3, Trim80, Myo15b, Erln, Recql5, Sap30bp, Zacn-ps,
Gm11739, Sphkos, Snhg16, Snord1c, Snord1a, Snord1b, Mxra7, Gm11731, ENSMUSG00000093083, Gm11745, Gm16045, ENSMUSG00000083705, Gm11733, Gm34418, Afmid, Tk1, Gm11726, C1qtnf1, Gm11749, ENSMUSG00000086306, ENSMUSG00000085548, Card14, ENSMUSG00000088670, Rptoros, Cep131,
Mir6935, Fscn2, Oxld1, Ccdc137, Gcgr, Npb, Cenpx, Hmga1b, Gm11771, Ccdc57, Gm11774, ENSMUSG00000082510, Uts2r, Cybc1, Rab40b, Gm11866, Tbcd, Qtgal, Gm26520, Gm48511, 2900045O20Rik, Gm17541, ENSMUSG00000075833, Pfn4, Fam228b,
Fkbp1b, ENSMUSG00000073233, Gm32828, Gm48633, Apob, Gm48076, Osr1, 9530020I12Rik, Vsnl1, Rad51ap2, ENSMUSG00000113283, Gm4804, ENSMUSG00000113930, Gm48607, Greb1, Gm48227, Gm9229, ENSMUSG00000093908, Gm6802, Gm49929, 1700030C10Rik, ENSMUSG00000118655, Gm19196, Gm4425, Gm48896,
Gm47705, 4930480M12Rik, Gm29687, Gm47860, Gm4166, Gm47878, Colec11, Rps7, ENSMUSG00000089583, Gm32443, Cbll1, Gm29541, 5430401H09Rik, Gm47961, Gm47506, ENSMUSG00000089043, ENSMUSG00000113792, Gm48715, Scin, Gm17056, Mir1938, Gm19220, Dnajb9, Mir5627, ENSMUSG00000112795,
Gm47096, Gm33680, Gm46328, Gm10465, Mir1892, Eapp, ENSMUSG00000096349, Gm27014, Baz1a, Gm20403, ENSMUSG00000113467, Mbip, Nkx2-1, Gm37291, Gm2649, Gm22973, Gm4930, ENSMUSG00000113429, Wdr20rt, Rpl10l, Gm47518, Rps29, ENSMUSG00000099021, ENSMUSG00000105788, ENSMUSG00000106279,
Dnaaf2, Gm3086, Gm48695, Abhd12b, Gm48847, 4930404H11Rik, Gm7985, Ccdc175, Six6, ENSMUSG00000087700, Snapc1, Syt16, Dbpht2, Gm39473, Wdr89, Esr2, ENSMUSG00000112096, Garin2, Gm47852, Cox16, Gm49654, Gm47080, Heatr4, Acot4, ENSMUSG00000113475,
Acot6, Pnma1, ENSMUSG00000113776, Fcf1, Arel1, Prox2, Eif2b2, Gm46369, ENSMUSG00000113940, ENSMUSG00000113249, ENSMUSG00000075973, ENSMUSG00000106297, Flvcr2, 4732487G21Rik, Gm15745, Gm48806, Gm18615, Eif1ad14, ENSMUSG00000113089, Gm46998, Pramel51, Gm18631, Dio2, Gm26512, Cep128,
Gm18827, Gm8378, Gm18504, Rpl17-ps2, Gm48015, ENSMUSG00000111885, Ttc8, 4930474N09Rik, Gm47138, Gm47132, Gm47177, ENSMUSG00000114190, Psmc1, Gm25801, Gm36756, Lyset, Moap1, ENSMUSG00000105998, Otub2, Ifi27l2a, Serpina10, Serpina6, Serpina11, Gm28577, Serpina3f,
Mir3069, Bdkrb1, Ak7, Gm48807, Vrk1, ENSMUSG00000091762, Gm2800, ENSMUSG00000060375, ENSMUSG00000113415, Mir345, Wars1, Wdr25, Gm34081, ENSMUSG00000098709, Meg3, ENSMUSG00000095147, Mir3072, ENSMUSG00000112940, Gm47188, Gm34785, ENSMUSG00000113512, Mok, 4921507G05Rik, Gm26912, Amn,
5033406O09Rik, ENSMUSG00000113282, Ahnak2, Clba1, Gpr132, ENSMUSG00000091606, ENSMUSG00000094164, Vipr2, Gm48079, Mir153, ENSMUSG00000113575, Rapgef5, Sp8, Macc1, Gm19163, ENSMUSG00000088475, Calm5, ENSMUSG00000093010, Akr1c19, 1700016G22Rik, Gm47514, Gm48261, Gm48887, Gm48889, Gm48871,
ENSMUSG00000113695, Gm47322, Gm30239, Gm18262, ENSMUSG00000084734, Gpr137b, Gm48408, B230303A05Rik, ENSMUSG00000114057, ENSMUSG00000113688, Trgv7, Gm18131, Gm47665, Gpx6, Pgbd1, ENSMUSG00000085788, H2ac15, H2bc15, ENSMUSG00000105580, H2bc22, H2ac22, ENSMUSG00000106281, ENSMUSG00000081576, Zfp184, Gm11280,
Pom121l2, Gm11292, H2bc12, H2ac12, ENSMUSG00000104608, H2bc11, H2ac11, ENSMUSG00000105433, Vmn1r190-ps, Gm11284, Vmn1r218, Vmn1r222, 4930557F10Rik, 4930586N03Rik, ENSMUSG00000104750, H3c4, ENSMUSG00000105924, ENSMUSG00000104997, H2bc3, H2ac5-ps, H2ac4, ENSMUSG00000106203, Scgn, Cmah, ENSMUSG00000084788,
Gm22013, Gm11352, Hdgfl1, 4921520N01Rik, A330102I10Rik, Cdkal1, ENSMUSG00000081905, ENSMUSG00000087276, ENSMUSG00000086144, ENSMUSG00000113935, ENSMUSG00000098788, Mylk4, Gm47662, Gm25043, Gm6093, Gm47916, Gm47065, 4930447K03Rik, Gm6129, Eci2, 1700011B04Rik, Gm48708, Gm48746, Ppp1r3g, ENSMUSG00000114746,
Gm26395, ENSMUSG00000114297, Ly86, Gm47734, ENSMUSG00000114828, Gm49350, ENSMUSG00000098481, ENSMUSG00000114525, Gm47039, Tfap2a, Gm26688, Gm47067, Gm48192, Gm48344, ENSMUSG00000114585, ENSMUSG00000085759, Adtrp, Gm37698, Gm15812, Gm15813, Mcur1, Cd83, Gm23117, Gm33630, A330076C08Rik,
Gm58342, ENSMUSG00000078915, ENSMUSG00000113553, Gm8513, Gm47448, Gm47460, Gm48325, Nhlrc1, A930002C04Rik, 4930471G24Rik, 4931429P17Rik, Tes3-ps, Gm48052, ENSMUSG00000113888, Gm34022, Rab24, Mxd3, Rgs14, Mir6945, Ddx41, ENSMUSG00000114633, Pitx1, Gm25148, ENSMUSG00000110477, ENSMUSG00000114604,
Qng1, Gm47918, Slc28a3, Rpl13-ps2, Gm47423, Gm34558, 4930528D03Rik, Gm46419, ENSMUSG00000114452, Zfp808, Platr25, Gm47584, Mir3074-1, Mir24-1, Gm30709, Prxl2c, Ctsl, Nlrp4f, Gm10775, Zfp998, Zfp712, ENSMUSG00000114516, Rsl1, Zfp595, Zfp459,
Zfp874a, Gm38307, Zfp874b, ENSMUSG00000044081, Zfp493, Zfp273, BC048507, Fastkd3, Mtrr, Gm48593, Gm35514, Gm3772, ENSMUSG00000113573, D030007L05Rik, ENSMUSG00000113909, Gm36529, Gm47836, Gm47902, Clptm1l, Ahrr, Lrrc14b, Gm8227, Gm47435, Gm47470, Gm19095,
Gm3926, ENSMUSG00000077337, Gm48302, Arsk, Skic3, ENSMUSG00000114401, Gm29318, Gm48568, Gm48155, ENSMUSG00000114372, Edil3, Ckmt2, Rasgrf2, ENSMUSG00000090907, Serinc5, Gm4814, A630019I02Rik, Gm15620, Gm15907, Ap3b1, Gm9776, Gm48287, Snora47, Aggf1, F2rl2,
Sv2c, ENSMUSG00000100475, Gm8712, Gm48609, ENSMUSG00000114425, Lncenc1, Gm29501, ENSMUSG00000093116, Tmem171, Map1b, ENSMUSG00000103545, Ocln, Slc30a5, Gm47007, ENSMUSG00000091906, ENSMUSG00000047643, ENSMUSG00000096642, Gm47849, Gm47851, ENSMUSG00000084860, Cwc27, Srek1ip1, ENSMUSG00000114326, Nt5el, ENSMUSG00000093334,
Mir1904, ENSMUSG00000109853, Gm48534, Gm15290, Gm49496, Gm15286, Gm15326, Gm48876, Il31ra, Ddx4, Mtrex, Dhx29, Gm47912, Emb, Gm17509, Gm26349, Hmgcs1, Gm21181, Gm20769, Tcstv3, Gm3252, ENSMUSG00000114532, Fam3d, Gm48370, Cep15,
Gm49355, Fezf2, Gm48526, Cdhr18, Gm48860, Gm47743, Lrrc3b, B230110C06Rik, ENSMUSG00000114296, ENSMUSG00000083606, Gm48395, ENSMUSG00000084942, Mss51, Sec24c, Plau, Gm37590, Gm47601, ENSMUSG00000048628, ENSMUSG00000089887, Gm47906, 4930572O13Rik, Gm32224, Gm47921, ENSMUSG00000098609, 4933413J09Rik,
Crb1-ps, Gm49616, ENSMUSG00000109849, ENSMUSG00000097002, Gm35164, Sema3g, Gm49309, Gm48914, Wdfy4, Gm25498, Frmpd2, Zfp488, Gprin2, Syt15, Gm49201, Fam25a, Mmrn2, Grid1, Mir346, Rgr, Lrit2, ENSMUSG00000114196, Gm49087, Gm8220, Gm8247,
Gm8256, 4930527F14Rik, Gm41144, Gm49123, Gm10371, Gm49132, Gm18811, Gm49189, Dlgap5, Gm48986, Gm49302, ENSMUSG00000021846, Gm6498, 4930572G02Rik, Rpl19-ps3, Gm37194, Ccnb1ip1, Parp2, Rpph1, Klhl33, ENSMUSG00000114985, Rnase1, ENSMUSG00000115827, Tppp2, Gm49258,
Hnrnpc, ENSMUSG00000076760, Trav13n-4, Trav15-1-dv6-1, Trav12-2, Trav5-2, Trav13-5, Trav21-dv12, Traj52, Traj51, Traj34, Traj33, Traj32, Traj24, Traj23, Traj12, Traj1, Dad1, 4931414P19Rik, ENSMUSG00000040840, Cirop, Cebpe, Rnf212b, Bcl2l2, Gm20521,
Mhrt, Gm31251, Ngdn, ENSMUSG00000093452, Nrl, Irf9, Mdp1, Cideb, Nynrin, Ctsg, Gm24118, Gjb6, Gm16301, Cdadc1, Amer2, Gm47810, Sgcg, 1700109G14Rik, Ebpl, 4930556J02Rik, Gm17941, Gata4, Blk, Tdh, Gm26225,
ENSMUSG00000114618, ENSMUSG00000114697, 1700120O09Rik, Mir6950, Chmp7, Bin3, Phyhip, 2410012E07Rik, Gm49293, Gm4606, Rubcnl, Cog3, Gm48931, Gtf2f2, ENSMUSG00000115625, 1700108F19Rik, Gm30246, Gm6994, Gm49003, Gm48954, Gm26251, ENSMUSG00000115637, Mtrf1, Mir759, Olfm4,
Gm7004, Gm49061, Gm32815, Gm4350, Gm49199, Gm48943, Prr30, ENSMUSG00000115319, Gm49269, Gm34589, Gm34643, Gm22021, Rbm26, ENSMUSG00000092664, Gm48971, Gm37495, Gpc6, Gm32093, ENSMUSG00000115515, Gm49033, Gm22379, ENSMUSG00000077661, Gm49179, Mbnl2, Rap2a,
ENSMUSG00000115652, Fbxo4, Osmr, C1qtnf3, Rxfp3, Gm24844, ENSMUSG00000107344, Gm49240, Gm49119, Cdh9, Cdh10, ENSMUSG00000084873, Gm49685, ENSMUSG00000115607, ENSMUSG00000115840, ENSMUSG00000115204, Gm48996, Ank, Mir7117, Gm23327, Gm24554, Gm26416, Gm49216, Gm32618, Sdc2,
ENSMUSG00000115140, Gm41290, Gm22208, Gm49195, ENSMUSG00000115345, Vps13b, Gm49246, Gm49263, Gm15940, Gm35019, Gm22353, Gm49312, Gm8705, Gm49090, ENSMUSG00000115587, 2310043O21Rik, Baalc, Gm49254, Gm18092, Trhr, Csmd3, ENSMUSG00000115339, Gm19303, Gm19236, ENSMUSG00000057262,
Ext1, Enpp2, Gm9920, ENSMUSG00000047807, Gm22488, Fbxo32, Klhl38, Zfp572, Gm36677, Gm48947, Lratd2, Gm37947, Pvt1, ENSMUSG00000098998, ENSMUSG00000101167, Gm49014, Gm46499, Gm25628, ENSMUSG00000093695, Hhla1, Ccn4, Mir30d, Gm37296, ENSMUSG00000093387, Fam135b,
ENSMUSG00000096173, Gm10362, Gm22106, ENSMUSG00000116256, Psca, Gm28976, Gm17189, Ly6k, Ly6a, Gm28113, Gm15945, Ccdc166, ENSMUSG00000089396, ENSMUSG00000115332, Mir1942, Parp10, Exosc4, Rpl8, ENSMUSG00000115920, Gm49410, Ncf4, Csf2rb, Gm26329, Cyth4, Nol12,
Slc16a8, Lgals1-ps2, ENSMUSG00000106626, Tomm22, Gm16575, Gm49412, Rpl3, ENSMUSG00000105167, Gm24204, Mgat3, Gm31369, A430088P11Rik, Tnrc6b, Gm49512, 8430426J06Rik, Gm49406, Rangap1, ENSMUSG00000116157, Wbp2nl, Pheta2, ENSMUSG00000093243, Mpped1, Efcab6, ENSMUSG00000116041, Gm49513,
Parvg, Shisal1, Mir1249, Gm19277, Atxn10, Lncppara, Celsr1, Gm22818, Tbc1d22a, Gm49472, ENSMUSG00000093394, Mlc1, Selenoo, Tubgcp6, Hdac10, Klhdc7b, Arsa, ENSMUSG00000086602, Gm15382, ENSMUSG00000116190, Gm49445, Pus7l, Irak4, ENSMUSG00000095169, ENSMUSG00000095638,
Gm32885, Gm49506, ENSMUSG00000087397, H1f7, Gm29331, Ddx23, Gm34152, Fkbp11, Lmbr1l, Gm8973, Prph, Kcnh3, Nckap5los, Faim2, Asic1, Gm25897, Gm49495, ENSMUSG00000116311, Tmt1a2, Methig1, Higd1c, Tfcp2, Cela1, I730030J21Rik, Acvrl1,
Gm35853, Krt81, ENSMUSG00000105581, ENSMUSG00000115983, Krt6a, Krt1, Gm49434, Soat2, Myg1, Sp7, Sp1, Gm4544, Hotair, ENSMUSG00000098572, Hoxc9, Hoxc6, Hoxc5, Cmarr, D930007P13Rik, Smug1, Hnrnpa1, Itga5, Gm37322, Gm49509, Or2c1,
Nlrc3, Dnase1, Trap1, Gm15885, Vasn, Dnaja3, Gm15835, Nudt16l1, Gm16861, Septin12, Gm42477, Rogdi, Nagpa, Gm41414, ENSMUSG00000084573, Gm25805, ENSMUSG00000087982, Gm49448, Atf7ip2, Nubp1, Tvp23a, Ciita, Clec16a, ENSMUSG00000087384, ENSMUSG00000076258,
Rsl1d1, 2610020C07Rik, Shisa9, Gm33155, Gm25276, Mir484, ENSMUSG00000116324, Ube2v2, Gm7748, Dnm1l, Ccdc74a, ENSMUSG00000116777, Fam246a, Ess2, Gm49588, Rps2-ps7, Cldn5, Iglj3, Iglj3p, Iglv3, Cyp2ab1, ENSMUSG00000088049, Mir1224, Polr2h, Gm46544,
Gm49750, Gm16863, Gm49607, ENSMUSG00000068487, ENSMUSG00000116847, Gm30505, ENSMUSG00000116625, BC106179, Gm49514, Sst, Trp63, Mb21d2, Plaat1, Gm32679, Gm20040, Gm49679, Gm49755, Gm49757, Gm49756, ENSMUSG00000116946, Apod, Gm49736, ENSMUSG00000116793, Gm15703, ENSMUSG00000103847,
Dynlt2b, Pcyt1a, Gm17106, Gm15657, E130310I04Rik, 1600019K03Rik, Gm49730, Gm49662, Cd86, Hcls1, Cfap91, Popdc2, Pla1a, Sidt1, Gm6914, Dppa4, Morc1, Bbx, G730013B05Rik, Gm49634, Gm49638, Mir5118, Pcnp, ENSMUSG00000076360, Impg2,
Adgrg7, ENSMUSG00000097896, Gm37458, Crybg3, Rbm11, ENSMUSG00000116643, Samsn1, 4930578N18Rik, Gm22268, Gm21816, ENSMUSG00000102344, Gm49589, Ncam2, ENSMUSG00000084671, ENSMUSG00000116888, ENSMUSG00000116923, ENSMUSG00000115469, Ltn1, Cct8, B130034C11Rik, Gm33255, Krtap13-23, ENSMUSG00000116553, Gm49704, Gm49710,
ENSMUSG00000116582, Gm49727, Olig2, ENSMUSG00000065811, Ifnar1, Dnajc28, ENSMUSG00000116608, Kcne2, Smim34, Kcne1, ENSMUSG00000116964, ENSMUSG00000097139, 1810053B23Rik, 1700029J03Rik, Gm30695, ENSMUSG00000097768, Chaf1b, Gm49618, Gm49620, ENSMUSG00000076304, Gm48978, ENSMUSG00000116822, Gm41505, Kcnj15, Igsf5,
Gm49948, Bace2, Gm49681, Gm9242, Mx2, ENSMUSG00000044697, Gm49221, ENSMUSG00000101133, ENSMUSG00000116691, ENSMUSG00000096780, ENSMUSG00000116868, Rnaset2b, Gm49721, Gm49632, Tagap, Gm15426, Pabpc6, Gm49809, A230009B12Rik, Mas1, Acat3, Gm24867, Gm34567, ENSMUSG00000116851, Fam120b,
ENSMUSG00000116934, Mir99b, ENSMUSG00000092799, Mirlet7e, ENSMUSG00000071273, Zfp160, ENSMUSG00000116768, Zfp677, ENSMUSG00000117049, ENSMUSG00000099397, Gm49950, Gm7072, Zfp40, 6330415G19Rik, Hcfc1r1, Thoc6, Cldn9, Paqr4, Prss32, Prss21, Prss27, Bricd5, Traf7, Snord60, Rab26os,
Mrps34, Eme2, Percc1, Cacna1h, Sstr5, ENSMUSG00000117577, Sox8, Cerox1, Lmf1, Chtf18, Rpusd1, Ccdc78, Nhlrc4, 1700022N22Rik, Rab11fip3, ENSMUSG00000117622, Fam234a, Hba-ps4, Gm8225, Gm20468, Mir6968, ENSMUSG00000118147, Zbtb9, Gm50253, Gm50316,
Gm53009, Gm50328, Ilrun, ENSMUSG00000117263, Gm49897, Scube3, Gm49839, Pnpla1, Pnpla1os, 1700030A11Rik, ENSMUSG00000087693, Gm49868, Gm50016, Gm50248, Tff2, Tff1, Gm38099, ENSMUSG00000013562, Gm50108, Gm30571, Notch3, A530088E08Rik, Rasal3, Cyp4f16, Cyp4f41-ps,
Zfp472, Zfp952, Zfp414, ENSMUSG00000089189, Kank3, Ndufa7, Rps28, ENSMUSG00000115113, Rps18, Vps52, Slc39a7, Rxrb, Gm20427, H2-Oa, H2-Aa, H2-Eb2, Btnl1, ENSMUSG00000073420, Gm20462, Prrt1, Ddah2, Ly6g6d, Abhd16a, Ly6g5b, Aif1,
Lst1, Tnf, H2-Q4, H2-Q7, Pou5f1, Mucl3, Vars2, ENSMUSG00000098716, ENSMUSG00000049832, Gm20508, H2-T24, H2-T22, Gm6034, H2-T27, H2-T10, ENSMUSG00000092277, H2-T3, Gm20392, ENSMUSG00000101932, Gm20545, ENSMUSG00000092317, Trim10, Rnf39, Zfp57, Or2h1b,
ENSMUSG00000090556, H2-M3, ENSMUSG00000109188, ENSMUSG00000106106, ENSMUSG00000117230, Crisp2, 9130008F23Rik, Adgrf2, Adgrf5, Tdrd6, Gm49872, ENSMUSG00000070209, Gm35097, ENSMUSG00000117217, Gm17080, Gm35692, Gm49805, Rsph9, Tjap1, Abcc10, Zfp318, Crip3, Cul9, Ppp2r5d, ENSMUSG00000084288,
ENSMUSG00000021545, A730006G06Rik, Trem2, Nfya, Oard1, Gm49896, Mocs1, Kif6, Gm37173, ENSMUSG00000117009, Gm49906, Gm20098, Gm41600, Gm49914, Ckb-ps2, Gm37966, Zfp119a, Zfp959, Chaf1a, Plin4, ENSMUSG00000106418, Mydgf, Ticam1, Mir6977, Lonp1,
Acsbg3, Slc25a41, Gm17168, Dennd1c, Tnfsf14, Gm25102, Cntnap5c, Gm9284, Pdzph1, Nudt12, Mir6420, AU016765, Dreh, 4930583I09Rik, Gm4701, Gm18138, Txndc2, Gm49927, Lrrc30, Gm49944, ENSMUSG00000117069, Gm49905, Gm41611, Myom1, ENSMUSG00000117315,
Gm49916, Togaram2, Gm49923, Gm25406, E330032C10Rik, Nlrc4, Gm31645, Gm49863, Gm18649, Gm37555, Gm49985, ENSMUSG00000117415, C430042M11Rik, Dync2li1, Gm49969, Prepl, Camkmt, ENSMUSG00000098920, Six3, Gm28528, Srbd1, Prkce, Gm30794, ENSMUSG00000117486, Gm28676,
Msh2, Gm50039, Gm4832, ENSMUSG00000117369, Gtf2a1l, ENSMUSG00000071033, ENSMUSG00000105477, Mettl4, 2700099C18Rik, Gm50091, Gm7400, Gm34804, 4921524L21Rik, Gm50081, Odad2, Gm37148, Gjd4, Ccny, Rock1, Mib1, Gata6os, Gm10269, Trappc8, Garem1, Ccdc178,
Dtna, Mir6360, Zscan30, Zfp35, Proc, Stard4, Etf1, ENSMUSG00000118145, Lrrtm2, Slc23a1, Dnajc18, Ecscr, Cxxc5, ENSMUSG00000118358, Gm50199, Pcdhac1, Gm10544, Pcdhb11, Pcdhb13, Pcdhb21, Pcdhb22, Pcdhga1, Gm37118, Pcdhga2, Pcdhgb2,
Pcdhga5, Pcdhga6, Pcdhga7, Pcdhga9, BC037039, Gm38182, ENSMUSG00000089983, Dele1, 1700086O06Rik, Gm15333, Gm50397, Gm31019, ENSMUSG00000117926, Spink1, ENSMUSG00000117919, Cdo1, Arl14epl, Gm52973, Lox, 9330117O12Rik, Gm50366, Zfp608, Gm4221, Gm24183, AC163347.1,
ENSMUSG00000104521, Gm24514, Gm23555, Mir1258, ENSMUSG00000118153, Marchf3, 2210409D07Rik, Fbn2, Slc27a6, Adamts19, Rbm22, Cd74, Csnk1a1, ENSMUSG00000097324, Il17b, Grpel2, 1500015A07Rik, Gm37774, 2700046A07Rik, Piezo2, ENSMUSG00000118375, Gm50352, ENSMUSG00000118163, Alpk2, Gm50247,
ENSMUSG00000117992, Gm50115, Gm50462, ENSMUSG00000097907, Mir694, Gm9926, Cidea, Mir7219, Mir6356, ENSMUSG00000117889, Cfap53, ENSMUSG00000088144, ENSMUSG00000076229, ENSMUSG00000117754, 2010010A06Rik, 2900057B20Rik, Gm26014, Siglec15, ENSMUSG00000090451, 4931439C15Rik, Gm50176, Gm50195, Ctdp1, Gm50423, ENSMUSG00000097181,
ENSMUSG00000117870, Gm50292, Gm50293, Gm50356, 4930592I03Rik, Gm50413, ENSMUSG00000118200, Gm50419, ENSMUSG00000089760, Timm21, Fbxo15, ENSMUSG00000118283, Gm50384, Dok6, Gal, Ndufs8, Aldh3b3, Acy3, Gstp2, Ptprcap, Tbc1d10c, Ppp1ca, Gm50251, Pold4, Grk2,
Sptbn2, Rbm14, Gm21992, Kat5, Ehbp1l1, Scyl1, ENSMUSG00000098543, ENSMUSG00000098974, Naaladl1, Majin, Mir6989, Gm14965, Ccdc88b, Mir6990, Slc22a8, Slc22a6, Nxf1, Snora57, 1810009A15Rik, Mir5136, Gm49416, Ganab, ENSMUSG00000114220, ENSMUSG00000100141, Gm50343,
Gm50346, Tmem138, Cyb561a3, Cd5, A430093F15Rik, ENSMUSG00000118027, Ms4a10, Gm6501, Ms4a20, Ms4a1, Gm28935, Gm5511, Ms4a6d, Oosp1, ENSMUSG00000051548, Zfp91, Lpxn, Gm44505, ENSMUSG00000109530, Ostf1, Nmrk1, Anxa1, Gm3443, ENSMUSG00000118273, Gm50136,
Mir1192, Gm50299, Gm50305, Gm17800, Pgm5, Dmrt2, ENSMUSG00000118001, Gm20616, Gm35554, Pum3, ENSMUSG00000092617, D930032P07Rik, ENSMUSG00000100075, Gm9895, Pdcd1lg2, Mlana, Uhrf2, Rpl31-ps20, ENSMUSG00000118374, Dkk1, Minpp1, Gm54639, ENSMUSG00000117664, Gm29863, Ifit2,
A830019P07Rik, Ffar4, Lgi1, Gm50141, Gm42723, ENSMUSG00000114796, Mir8091, Slit1, Pyroxd2, Gm19179, ENSMUSG00000118236, Pkd2l1, Gm50323, Gm50337, Hif1an, Gm20395, ENSMUSG00000117848, Fgf8, Gm50196, Armh3, 4930505N22Rik, Hps6, Elovl3, Cuedc2, Calhm2,
ENSMUSG00000118127, Gm50281, Gm26085, Mir8090, Gm50430, Gm50329, ENSMUSG00000118003, ENSMUSG00000088855, 1700001K23Rik, Gm10197, Gm50394, Gm16298, Gm16299, Gm50186, Plekhs1, Tdrd1, Gm50285, Ccdc172, 1810035K13Rik, ENSMUSG00000117951, Nmt2, Gm13184, Gm13185, ENSMUSG00000081889, ENSMUSG00000087355,
Gm36988, ENSMUSG00000086018, Ccdc3, Gm13384, A230108P19Rik, Echdc3, Gm38386, 1700061F12Rik, Atp5f1c, Kin, Sfmbt2, Gm13261, ENSMUSG00000102329, Il2ra, Ankrd16, Fbh1, Gm37565, Pter, Cubn, Vim, Mrc1, ENSMUSG00000087086, Gm37437, Gm13325, A930004D18Rik,
Skida1, Spag6, Armc3, 4930447M23Rik, Ptf1aos, Gm13346, ENSMUSG00000065644, ENSMUSG00000083453, Acbd5, Spopl, Dph7, Mir3087, Clic3, Phpt1, Fcnaos, Fcna, Lcn5, Kcnt1, ENSMUSG00000085545, Adamts13, Gm13398, Mymk, Sardhos, Gm25541, Gm13421,
F730016J06Rik, Gbgt1, Gm22675, Gfi1b, ENSMUSG00000083115, Cfap77, Urm1, ENSMUSG00000039798, Zdhhc12, Phyhd1, ENSMUSG00000098794, Gm14487, 9330198N18Rik, Gm32316, Asb6, Gm22516, Gm13405, Mir6998, ENSMUSG00000085224, Exosc2, Gm13441, Mir7674, Uck1, Naif1, Gm23369,
Eng, Mir1954, Gm23546, Zbtb43, Lmx1b, ENSMUSG00000052951, ENSMUSG00000081244, Nron, ENSMUSG00000089596, Glo1-ps, Gm35202, Or5c1, Pdcl, Rc3h2, Zbtb26, Zbtb6, Gm44443, Lhx2, Gm27197, Nr5a1, ENSMUSG00000087164, Olfml2a, Golga1, ENSMUSG00000099117, ENSMUSG00000098320,
Gm13470, Gm13471, ENSMUSG00000088825, Rnd3, Gm28639, Gm13490, Nmi, Neb, Cacnb4, Gm13531, Gm13546, Gm13544, ENSMUSG00000091922, ENSMUSG00000087181, Cd302, Gm13571, Gm13580, Itgb6, Gm13581, Slc4a10, Gm37964, Cers6, Gm13613, Dhrs9, Lrp2,
Klhl41, Fastkd1, Ppig, Gad1os, ENSMUSG00000086699, Dync1i2, Dlx1, ENSMUSG00000084794, Gm26408, 6430710C18Rik, Gm13708, Chrna1, Gm28640, Gm28230, Hoxd4, ENSMUSG00000086813, Prkra, Plekha3, ENSMUSG00000105724, Sestd1, Gm13727, Gm14460, Pde1a, Zfp804a, Fsip2,
Zswim2, Clp1, Mir130a, ENSMUSG00000097187, Ssrp1, P2rx3, ENSMUSG00000085135, Gm13715, Or5j3, ENSMUSG00000080752, ENSMUSG00000081762, ENSMUSG00000082908, Or5d38, Or4a68, Or4c52, Or4b1b, Gm9821, ENSMUSG00000086980, Gm10804, Alkbh3os1, Alkbh3, ENSMUSG00000093033, Iftap, Rag1, ENSMUSG00000085417,
ENSMUSG00000085110, Cd44, Gm13869, ENSMUSG00000076233, ENSMUSG00000087473, Platr14, ENSMUSG00000077236, Prrg4, ENSMUSG00000099166, Pax6, Pax6os1, Arl14ep, Kcna4, Gm13912, Gm45346, Lin7c, Muc15, Grem1, Actc1, ENSMUSG00000085222, ENSMUSG00000099470, Bub1b, Ankrd63, Ndufaf1, Snord3b-ps2,
Epb42, Trim69, Gm14050, Slc24a5, ENSMUSG00000065851, ENSMUSG00000086416, Fgf7, Dtwd1, Fam227b, Atp8b4, Usp8, Snrnp200, 1810024B03Rik, Stard7, ENSMUSG00000103957, Adra2b, ENSMUSG00000084628, Prom2, Gm14244, Nphp1, Acoxl, Vinac1, Il1bos, ENSMUSG00000086637, Sirpa
